Kinase: SSTK (testis specific serine kinase 6)
Species: Homo sapiens
Database: KEA3, The Kinase Library library
Content: substrates predicted from peptide-array kinase motifs

Predicted substrates (826):
FAM171B, RSBN1, SRSF10, PHC2, PAPOLA, SHROOM3, BLTP2, PRM2, MACF1, TRMT1L, POU2F1, RCSD1, CUL4A, GAS2L1, MAPKAP1, JPH3, KANK1, SENP6, CNN3, TIAM1, U2SURP, RBM15B, CTDP1, APBB2, GEM,
XIRP1, WDR46, LGALS1, ALDOA, HSF1, ARHGAP20, STX1A, GRK7, DUSP9, RARG, NCAPH2, TOR4A, NCK1, HOOK1, KCNMA1, SEC23IP, TBX15, CDC5L, GATA6, HMGB2, MAST4, SSH1, PRKD1, ZRANB1, JAKMIP1,
BLTP1, TNNI3, FHOD3, ZHX3, GTSE1, CDKN1A, KCNK12, ATF1, PDE11A, RHOA, HDAC6, PLA2G4C, SLC8A3, CLASP2, SLC38A1, WDR62, SLC39A3, CEP89, UBR1, BRD1, RBM15, AKAP12, SPHK2, PPP2R5D, CAPN1,
PML, OBSCN, PRRT3, IRF2BP2, SLC14A2, ZC3H13, ZDHHC8, ARHGAP15, AHCTF1, AKAP11, C3, SAMSN1, HDAC5, ARAP3, GOPC, INCENP, DAPK1, PPIP5K2, PDE3A, CPSF4, RUFY1, STAR, BRSK2, ARHGAP45, LTV1,
SH3BP4, NCOR2, PCLO, BRCC3, ARHGAP32, PIP5K1B, SRSF2, KCNH2, TUBA1B, SOWAHB, HNF4A, YLPM1, RASGRP2, IFT54, KCNN3, AJM1, ADRB2, MGLL, MELK, MYH8, KCNK3, PRDM2, EP400, TNS1, TRIP12,
CCR7, MAP3K2, NPAT, CTNND1, RAB18, NCOA6, EZH2, TRPC1, ASPM, LRFN1, RPL30, GPHN, NAPA, GABRB1, GIMAP8, TLN1, PTPDC1, CEP135, NCAPH, SNRK, PBRM1, MKI67, TP53BP2, NCAPG, MARK2,
CEP170B, TRA2A, DMD, ATN1, TBC1D22B, SHC3, DLG5, AGPS, TOP2B, KDM5B, PKP1, ORC4, SACK1B, ATP6V1C1, NUP98, CBL, RAB11FIP3, ANKS1A, SCN8A, RPL35, BCLAF1, MINDY4, ARHGEF7, PRORP, BBX,
SCAF11, PLA2G4A, ARHGAP23, MSANTD4, TJP1, KCNK2, ERCC6L, KIF1C, LTF, MSL2, PDCD5, LARP1, SAMM50, MRPL17, DUSP7, ARHGAP27, P2RY4, MKNK1, SYT6, PDZD2, SLC39A10, IRAG1, SUMO1, CDC26, ANKRD55,
TCF20, NFATC1, FAM91A1, MTCL2, TEX2, KLC2, MAPKBP1, RNF111, SH2D3C, SLX4, GRIPAP1, GTF2I, NLRP3, GP1BA, ITGB3BP, KCNA5, NADK, SLC18B1, CLK3, TRIM3, RAP1B, NET1, KIF15, FCHO2, FLNC,
BAHD1, MYO9B, TP53BP1, HERC1, MISP3, BMAL1, CHERP, SMTNL2, TUBGCP2, CREB1, MYO1F, SELENON, KDM3A, HSD17B7, KIDINS220, CLASP1, ZNF235, AASDH, CEP57, MACC1, SIPA1, MAP7D2, RAB11FIP1, RNF157, ERC1,
TBC1D1, PTPN13, MLXIPL, CDR2L, ERCC6, WDR44, RAP1A, KCMF1, HUWE1, PLEC, SKIC2, CUEDC1, PIGB, THOP1, VPS9D1, MCOLN2, UBE2T, SLK, HMGB1, RGS10, SRSF1, RIMS3, CAMK2D, CENPC, RERE,
USP40, CASKIN2, GPSM2, APC2, SHROOM4, UVSSA, PAK3, GCLM, DGKZ, LAYN, ALS2, MARK1, SHROOM2, PGM1, KCNJ16, SOX9, ATRX, ACACB, ZBTB44, RHPN2, UBTF, STRN3, PATJ, MAPK8IP3, CAVIN2,
ASH1L, DONSON, GPR174, ARHGAP22, SSH3, ADD1, ERBIN, MID2, PIK3R1, SENP7, RGS18, GIT1, CSE1L, UNC13B, PCNT, WASHC2A, IL2RA, NOAZFP, PPP1R12A, HNRNPA1, DENND1A, GJD2, COG3, PFDN4, LUZP1,
TBC1D14, DAPK2, NOXO1, BDP1, PCNX1, BCL9L, EIF4G1, ARHGAP11A, ZNF106, LSR, TFAM, FAM171A1, PLN, MYO18A, RBM22, EIF3M, SH2B1, PARP8, TNFAIP2, KLC1, FAM107B, DCDC2, EXPH5, OFD1, RPL7,
DSP, USP13, TRMT5, BPTF, LYL1, GABRB2, C2CD5, SNX4, SPAG9, NDE1, PHF6, PITPNM3, NCF1, PRICKLE2, HNRNPA0, MID1, DENND3, CRMP1, AGAP2, POU5F1, MAP1S, VDAC3, REEP3, TANC1, STIM1,
SUPT20H, CBX4, SH3RF1, BICC1, ARHGEF12, KLC4, ARHGAP30, PI4KB, ARAP1, ARHGAP6, LYSMD3, EML3, RMDN2, SPATS2L, CCDC88B, FOXO1, CCPG1, DCAF10, PRPF8, AICDA, TRIM36, RREB1, MEDAG, AKAP10, UTRN,
AKAP6, SEPTIN11, FRMD4B, SEPTIN8, TRIM32, OSBP, SLC2A13, TP53RK, TERF2IP, ADGRG2, TPCN1, OSBPL11, TNFRSF10A, KIF11, PLIN1, PCBP1, SPIRE2, UBE2O, MAP7D1, JPH2, ADRA1A, UQCRC1, MAP4, CFTR, AMOTL1,
CDCA5, SKA3, ATG4D, CDK5R1, LSM7, TTN, CERT1, PPFIBP1, ARFGAP2, CUL5, GOLGB1, HSPA9, RARA, MDC1, HNRNPA3, TMEM237, MGA, VANGL1, INF2, NEMF, DENND2B, PDCD6IP, PRAG1, SEMA4C, ATAD2,
NFATC3, POU2F3, KANK2, JMJD6, DENND4C, SH2B3, DLGAP4, CARD11, BCAR3, GIGYF2, CLIP1, PRRC2C, CHD8, BMPER, PLS3, ISCU, NOP58, ZYX, NOTCH2, SIPA1L3, NEB, IRS2, UTP20, SOS1, RALGPS2,
DLC1, CAMSAP3, CASP9, TRIP11, HDAC9, RPL4, NOSIP, PHLDB1, PHC3, DCLRE1C, REPS2, MYOM3, RRAD, CDK9, SMC5, MBOAT2, PTH, DNPEP, EPPK1, VPS50, KDM5A, NFE2L2, DNTTIP1, FYTTD1, NOP2,
PLEKHA6, PRAM1, DENND1B, SORBS1, PLAGL2, SYTL2, C2CD2, PAPOLG, PLCD3, TAF1C, CAMK2G, HK2, MLPH, EPC1, GMPR2, CDK17, RB1CC1, NPR1, MAP3K7, P2RY2, PPP1R12C, BUD13, NOL10, NAV2, DR1,
PITPNM2, GPR15, LRRC47, TDRD3, RUVBL2, DSN1, ADD3, RECQL4, CDC25C, HECW2, RGS3, SPECC1L, PTOV1, KRAS, TKFC, PLEKHM3, CTDSPL2, GPATCH8, RAI14, THOC2, ATAD5, CBY1, NOL8, OSBPL10, CDK13,
EMD, PIKFYVE, DMXL1, PCDH12, FNDC3B, SRRM2, ZNF609, SCLT1, KLHDC7B, SUPT16H, EIF3D, MICALL1, ATF7IP, PI4KA, SF3B1, HNRNPA2B1, REXO2, TP53I11, NCOR1, MARK3, LGR5, LSP1, RFFL, SPG11, KRCC1,
PRRC2A, PHLDB2, CHRM1, KIAA1614, CERK, CORO7, SAXO6, CCNYL1, KIAA1217, SPEG, SLC39A11, LNX1, FLNA, TRIM65, FRYL, TOP2A, DOP1A, SYN1, CYS1, SCN11A, AHSA1, GEMIN5, SYNPO, TPH2, TAOK1,
SELL, SDHA, HTRA2, PARP1, TMCC3, RBM12B, CEP41, PLCH2, GOLM1, CHORDC1, CEP170, TRPV1, DNAJC21, PLCL2, SEC63, RSRC2, TMEM100, SCD, SENP2, FADD, DENND6A, DNMBP, PREP, PLEKHM2, DOK1,
DDB2, PLK1, RANBP2, MAST2, PSMA1, TAPT1, PPP1R8, MYC, SORBS2, EXOC7, P2RY1, PRICKLE1, RPL13, SYNE2, RIMS1, SRF, SIPA1L2, CCDC18, GABRB3, MED1, MYOM2, THRAP3, ORC1, VCP, UTP25,
TAL1, INPP5F, RASIP1, KMT2D, MLKL, L3MBTL3, SSTR5, DDX6, PTPN7, NKD2, APC, GALNT2, METTL3, EMSY, MATR3, RIMS2, GRM7, DHX57, H2AX, ARK2N, HDAC7, TMEM9B, RRM1, SREBF1, CASK,
BOD1L1, PRRC2B, KCNQ5, TRAPPC10, WASHC2C, TPH1, PLEKHH2, AHNAK, SPECC1, TMC5, BRWD1, CCDC124, SLC6A2, TTBK2, MVB12B, BRCA2, JAKMIP2, ZDHHC5, SF1, SLC8A2, NOLC1, ARAP2, SH3RF3, CHMP1A, ARHGAP33,
PLEKHA1, RGCC, PALM2AKAP2, APOBEC3B, ARHGAP31, NFATC4, CCNY, PPP1R1A, KCNN2, PYGO2, SUPT6H, HSH2D, RALY, PHLPP2, ALPK3, FH, PRKD2, TUBA4A, RASSF1, HID1, KCNK9, HDGFL2, PKP3, PDE3B, IRS1,
KIFC1, SLC8A1, EI24, FGD6, IQGAP3, TAB2, GPATCH2, ABL1, LRMDA, KLC3, ZNF692, CASP6, TMEM38A, CD274, SP140, PRKD3, REM2, ITSN2, PLEKHA3, ZNF337, ARHGEF2, RAPGEF6, ECT2, KIF23, SNAI1,
RBM34, DKC1, PTPN6, DOCK5, LDHA, CENPF, H2BC3, SDCBP, SP100, SLC9A5, MTRR, PAK6, RABEP1, MYG1, EGFR, RPTOR, LRRC8B, KCTD20, ANXA6, SYNJ1, BCL9, PPP1R7, GTF3C2, MYH3, SHTN1,
ARHGEF17, SHANK3, CKAP5, EML4, DMAP1, EPS8L1, DMTN, ZFC3H1, BCAR1, HNRNPA1L2, AKAP5, NFRKB, CAMK2A, PELI1, NDEL1, SETD2, EPB41L2, CCDC91, VDAC1, PPP2R5E, HERC4, DYNLRB1, GPR161, PDZD7, MELTF,
MEPCE, MLIP, RHBDF2, CCDC88A, GUCA1B, CIC, NAV1, EIF4B, MIDEAS, DUSP6, NHS, ITPRID2, CDKN1B, ZMYM4, HDAC4, SMARCA2, SSH2, PUS7, PLEKHG3, PANK2, ARHGAP19, CDC42EP4, CABLES2, DAGLA, SLC45A4,
MYO7B
